Signature: Uterine_Vanharanta05_737genes
Species: Homo sapiens
Database: GeneSigDB
Description: Supplementary Table 1 All Gene Ontology categories enriched with genes differentially expressed between normal myometrium and fibroids.  All probe sets belonging to the categories are listed with their individual fold changes. If fold change is > 1  probe set has a higher expression in fibroids.
Tissue: Uterine
Study organism: Human
Platform: affy_U133A
Source paper: PMID 15940248, SuppTable11

Genes (81):
- PTCH1 (patched 1)
- PDLIM1 (PDZ and LIM domain 1)
- HSPA1B (heat shock protein family A (Hsp70) member 1B)
- RBP1 (retinol binding protein 1)
- KLF5 (KLF transcription factor 5)
- MS4A4A (membrane spanning 4-domains A4A)
- C1S (complement C1s)
- CRMP1 (collapsin response mediator protein 1)
- WFS1 (wolframin ER transmembrane glycoprotein)
- EDNRA (endothelin receptor type A)
- SMAD7 (SMAD family member 7)
- NDRG1 (N-myc downstream regulated 1)
- KLF4 (KLF transcription factor 4)
- GADD45B (growth arrest and DNA damage inducible beta)
- ATF3 (activating transcription factor 3)
- CXADR (CXADR cell adhesion molecule)
- EGR1 (early growth response 1)
- APOL3 (apolipoprotein L3)
- ART4 (ADP-ribosyltransferase 4 (inactive) (Dombrock blood group))
- NAMPT (nicotinamide phosphoribosyltransferase)
- HOXA5 (homeobox A5)
- CBX7 (chromobox 7)
- PRKCB (protein kinase C beta)
- COL9A2 (collagen type IX alpha 2 chain)
- BCL6 (BCL6 transcription repressor)
- CITED2 (Cbp/p300 interacting transactivator with ED-rich tail 2)
- MAP3K5 (mitogen-activated protein kinase kinase kinase 5)
- TFAP2C (transcription factor AP-2 gamma)
- FDXR (ferredoxin reductase)
- NFIB (nuclear factor I B)
- MFAP2 (microfibril associated protein 2)
- C1R (complement C1r)
- ADD3 (adducin 3)
- PTGER3 (prostaglandin E receptor 3)
- TNXA (tenascin XA (pseudogene))
- COL4A1 (collagen type IV alpha 1 chain)
- ODC1 (ornithine decarboxylase 1)
- COL5A2 (collagen type V alpha 2 chain)
- TFPI (tissue factor pathway inhibitor)
- TRPS1 (transcriptional repressor GATA binding 1)
- GATA2 (GATA binding protein 2)
- EZR (ezrin)
- MMP11 (matrix metallopeptidase 11)
- FN1 (fibronectin 1)
- TYMS (thymidylate synthetase)
- HTR2B (5-hydroxytryptamine receptor 2B)
- ACKR3 (atypical chemokine receptor 3)
- SATB2 (SATB homeobox 2)
- LOXL2 (lysyl oxidase like 2)
- SOX4 (SRY-box transcription factor 4)
- EFHD1 (EF-hand domain family member D1)
- ERCC3 (ERCC excision repair 3, TFIIH core complex helicase subunit)
- GSDME (gasdermin E)
- EFNB2 (ephrin B2)
- MAFF (MAF bZIP transcription factor F)
- COL1A1 (collagen type I alpha 1 chain)
- PLP1 (proteolipid protein 1)
- NR3C1 (nuclear receptor subfamily 3 group C member 1)
- LTBP1 (latent transforming growth factor beta binding protein 1)
- LEPR (leptin receptor)
- KLF2 (KLF transcription factor 2)
- NR4A2 (nuclear receptor subfamily 4 group A member 2)
- PDE8B (phosphodiesterase 8B)
- NAMPTP1 (nicotinamide phosphoribosyltransferase pseudogene 1)
- BIRC3 (baculoviral IAP repeat containing 3)
- MEST (mesoderm specific transcript)
- RARRES2 (retinoic acid receptor responder 2)
- JUN (Jun proto-oncogene, AP-1 transcription factor subunit)
- DDB2 (damage specific DNA binding protein 2)
- GPM6B (glycoprotein M6B)
- HEPH (hephaestin)
- HIVEP2 (HIVEP zinc finger 2)
- MSX1 (msh homeobox 1)
- COL3A1 (collagen type III alpha 1 chain)
- RTN3 (reticulon 3)
- SULF1 (sulfatase 1)
- DAPK1 (death associated protein kinase 1)
- SOX17 (SRY-box transcription factor 17)
- ADH1B (alcohol dehydrogenase 1B (class I), beta polypeptide)
- LTBP2 (latent transforming growth factor beta binding protein 2)
- COL4A2 (collagen type IV alpha 2 chain)
